Organism: Homo sapiens
Source: miEAA, NPInter mature

microRNAs (9):
- hsa-miR-4782-5p
- hsa-miR-431-5p
- hsa-miR-665
- hsa-miR-4644
- hsa-miR-4306
- hsa-miR-493-5p
- hsa-miR-219a-5p
- hsa-miR-760
- hsa-miR-185-3p

microRNA set: NONHSAG048721
